iModulon: unchar_3 iModulon
Species: Synechococcus elongatus PCC 7942
Database: iModulonDB, dataset elprecise300
Category: uncharacterized
Method: independent component analysis of an RNA expression compendium
Expression variance explained: 9.72%

Member genes:
- Synpcc7942_0095
- Synpcc7942_0195
- Synpcc7942_0267
- Synpcc7942_0291
- Synpcc7942_0491
- Synpcc7942_0497
- Synpcc7942_0522
- Synpcc7942_0573
- Synpcc7942_0592
- Synpcc7942_0667
- Synpcc7942_0781
- Synpcc7942_0900
- Synpcc7942_0905
- Synpcc7942_0906
- Synpcc7942_0955
- Synpcc7942_0999
- Synpcc7942_1095
- Synpcc7942_1150
- Synpcc7942_1159
- Synpcc7942_1209
- Synpcc7942_1210
- Synpcc7942_1302
- Synpcc7942_1506
- Synpcc7942_1654
- Synpcc7942_1675
- Synpcc7942_1745
- Synpcc7942_1969
- Synpcc7942_2005
- Synpcc7942_2021
- Synpcc7942_2022
- Synpcc7942_2023
- Synpcc7942_2185
- Synpcc7942_2336
- Synpcc7942_2352
- Synpcc7942_2478
- Synpcc7942_2479
- Synpcc7942_2486
- Synpcc7942_2539
- Synpcc7942_2540
- Synpcc7942_2560
- Synpcc7942_B2648
- Synpcc7942_B2659
